Drugs and their targets in the Therapeutic Target Database (DSigDB)
Organism: Homo sapiens

CHEMBL525589: inhibitor of CALCA
CHEMBL504769: inhibitor of CALCA
CHEMBL524724: inhibitor of CALCA
CHEMBL525571: inhibitor of CALCA
CHEMBL509374: inhibitor of CALCA
CHEMBL500283: inhibitor of CALCA
AC1L30XJ: inhibitor of CALCA; drug s of CALCA
CHEMBL503773: inhibitor of CALCA
CHEMBL526728: inhibitor of CALCA
CHEMBL386763: inhibitor of CALCA
CHEMBL509329: inhibitor of CALCA
CHEMBL503180: inhibitor of CALCA
CHEMBL441005: inhibitor of CALCR
CHEMBL267581: inhibitor of CALCR
CHEMBL442317: inhibitor of CALCR
CHEMBL428625: inhibitor of CALCR
CHEMBL274849: inhibitor of CALCR
Salmon calcitonin: drug s of CALCR
CHEMBL441933: inhibitor of CALCR
CHEMBL437094: inhibitor of CALCR
CHEMBL427989: inhibitor of CALCR
CHEMBL439363: inhibitor of CALCR
CHEMBL429194: inhibitor of CALCR
CHEMBL437161: inhibitor of CALCR
CHEMBL412960: inhibitor of CALCR
CHEMBL409496: inhibitor of CALCR
Telcagepant: antagonist of CALCRL; drug s of CALCRL
FV-Hyp-TDVGPFAF: inhibitor of CALCRL
CHEMBL385986: inhibitor of CALCRL
hCGRPalpha: inhibitor of CALCRL
FVPTDVG-Tic-FAF-Tic: inhibitor of CALCRL
Olcegepant: inhibitor of CALCA; drug s of CALCA; antagonist of CALCRL
FV-Tic-TDVGPFAF: inhibitor of CALCRL
CHEMBL406459: inhibitor of CALCRL
EPIMER A: inhibitor of CALCRL
CHEMBL264010: inhibitor of CALCRL
UNII-69MB5VHL5J: inhibitor of CALCRL, CYP2D6
Trimethyllysine: inhibitor of CALM1, CALM2, CALM3
trifluoperazine: inhibitor of CALM1, CALM2, CALM3; drug s of CALM1, CALM2, CALM3
APRINDINE: inhibitor of CALM1, CALM2, CALM3; drug s of CALM1, CALM2, CALM3
